Organism: Homo sapiens
Source: MSigDB 2026.2.Hs, GO biological process

Members (11):
ABCC5, AP2A1, CLTC, EGF, HAS1, HAS2, HAS3, IL1B, NFKB1, PDGFB, TGFB1

Set: GOBP_HYALURONAN_BIOSYNTHETIC_PROCESS
hyaluronan biosynthetic process
Exact source: GO:0030213
